microRNA set: EEF2K
Species: Homo sapiens
Database: miEAA, miRTarBase mature

microRNAs (63):
- hsa-miR-122-5p
- hsa-miR-1273h-5p
- hsa-miR-1304-3p
- hsa-miR-1307-3p
- hsa-miR-142-3p
- hsa-miR-143-5p
- hsa-miR-149-3p
- hsa-miR-16-5p
- hsa-miR-1827
- hsa-miR-1910-3p
- hsa-miR-2467-3p
- hsa-miR-30b-3p
- hsa-miR-3135b
- hsa-miR-3192-5p
- hsa-miR-3612
- hsa-miR-3652
- hsa-miR-3664-5p
- hsa-miR-3689a-3p
- hsa-miR-3689b-3p
- hsa-miR-3689c
- hsa-miR-377-5p
- hsa-miR-424-3p
- hsa-miR-4252
- hsa-miR-4257
- hsa-miR-4284
- hsa-miR-4293
- hsa-miR-4430
- hsa-miR-455-3p
- hsa-miR-4638-5p
- hsa-miR-4639-3p
- hsa-miR-4728-5p
- hsa-miR-4793-3p
- hsa-miR-490-3p
- hsa-miR-495-3p
- hsa-miR-504-3p
- hsa-miR-508-5p
- hsa-miR-5190
- hsa-miR-5688
- hsa-miR-5698
- hsa-miR-603
- hsa-miR-6086
- hsa-miR-6499-3p
- hsa-miR-650
- hsa-miR-6511a-5p
- hsa-miR-6512-3p
- hsa-miR-6516-5p
- hsa-miR-6720-5p
- hsa-miR-6741-3p
- hsa-miR-6779-5p
- hsa-miR-6780a-5p
- hsa-miR-6785-5p
- hsa-miR-6794-3p
- hsa-miR-6799-5p
- hsa-miR-6807-5p
- hsa-miR-6883-5p
- hsa-miR-7-1-3p
- hsa-miR-7-2-3p
- hsa-miR-7106-5p
- hsa-miR-766-3p
- hsa-miR-7703
- hsa-miR-7851-3p
- hsa-miR-877-3p
- hsa-miR-9-5p
